GO term: regulation of release of sequestered calcium ion into cytosol by sarcoplasmic reticulum
Species: Danio rerio
Database: Gene Ontology annotations
Description: Any process that modulates the rate, frequency or extent of release of sequestered calcium ion into cytosol by the sarcoplasmic reticulum, the process in which the release of sequestered calcium ion by sarcoplasmic reticulum into cytosol occurs via calcium release channels.
Identifier: GO:0010880
Parent terms: is a regulation of release of sequestered calcium ion into cytosol
Regulates: regulates release of sequestered calcium ion into cytosol by sarcoplasmic reticulum
Child terms with annotated genes: regulation of skeletal muscle contraction by regulation of release of sequestered calcium ion (2)
Aspect: biological process
Evidence codes: IBA biological aspect of ancestor; IMP mutant phenotype

Genes annotated directly (3):
- akap6 (A-kinase anchoring protein 6): involved in, IBA
- si:ch211-266g18.10 (si:ch211-266g18.10): involved in, IBA
- stac3 (SH3 and cysteine rich domain 3): acts upstream of or within, IMP PMID:28003463

Further genes annotated to more specific terms (2):
casq1b, casq1a
